Gene set: DG(20:4(8Z,11Z,14Z,17Z)/20:0/0:0)
Species: Homo sapiens
Database: Harmonizome dataset HMDB Metabolites of Enzymes
Link: http://www.hmdb.ca/metabolites/HMDB07542
Set type: metabolite
Association: protein-metabolite associations by manual literature curation
Measurement: association by literature curation

Genes (120):
AGK, AKAP13, ARAF, ARHGAP29, ARHGAP45, ARHGEF2, ARHGEF28, AWAT1, AWAT2, BRAF, CDC42BPA, CDC42BPB, CDC42BPG, CDIPT, CDS1, CDS2, CEL, CHN1, CHN2, CHPT1, CIT, DAGLA, DAGLB, DEF8, DGAT1,
DGAT2, DGAT2L6, DGKA, DGKB, DGKD, DGKE, DGKG, DGKH, DGKI, DGKK, DGKQ, DGKZ, GAL3ST1, GMIP, KSR1, KSR2, LIPC, LIPE, LIPF, LIPG, LPL, MOGAT1, MOGAT2, MOGAT3, MYO9A,
MYO9B, PCYT1A, PDZD8, PGS1, PITPNM1, PLCB1, PLCB2, PLCB3, PLCB4, PLCD1, PLCD3, PLCD4, PLCE1, PLCG1, PLCG2, PLCH1, PLCH2, PLCZ1, PLEKHM1, PLEKHM1P1, PLEKHM3, PLPP1, PLPP2, PLPP3, PNLIP,
PNLIPRP1, PNLIPRP2, PNLIPRP3, PNPLA2, PNPLA3, PNPLA4, PRKCA, PRKCB, PRKCD, PRKCE, PRKCG, PRKCH, PRKCI, PRKCQ, PRKCZ, PRKD1, PRKD2, PRKD3, RACGAP1, RAF1, RAPGEF2, RASGRP1, RASGRP2, RASGRP3, RASGRP4,
RASSF1, RASSF5, ROCK1, ROCK2, SGMS1, SGMS2, SNTG1, STAC, STAC2, STAC3, TNS2, TRPC3, TRPC6, TRPC7, UNC13A, UNC13B, UNC13C, VAV1, VAV2, VAV3
